Organism: Homo sapiens
Source: miEAA, miRTarBase mature

microRNAs (2):
hsa-let-7b-5p, hsa-miR-124-3p

microRNA set: DNM3
